RISC complex
Mus musculus, Gene Ontology annotations

A ribonucleoprotein complex that contains members of the Argonaute family of proteins, small interfering RNAs (siRNAs) or microRNAs (miRNAs), and miRNA or siRNA-complementary mRNAs, in addition to a number of accessory factors. The RISC complex is involved in posttranscriptional repression of gene expression through downregulation of translation or induction of mRNA degradation.

Identifier: GO:0016442
Synonyms: RNA-induced silencing complex
Parent terms: is a RNAi effector complex
Aspect: cellular component
Evidence codes: IBA biological aspect of ancestor; IDA direct assay; IEA electronic annotation; ISO sequence orthology; ISS sequence or structural similarity

Genes annotated directly (105):
- Mir3096: part of, IDA PMID:23185045
- Mirlet7d (microRNA let7d): part of, IDA PMID:23185045; IEA
- Mir124a-2 (microRNA 124a-2): part of, IDA PMID:19536157; IEA
- Mir505 (microRNA 505): part of, IDA PMID:23185045; IEA
- Prkra (protein kinase, interferon inducible double stranded RNA dependent activator): part of, IBA
- Mir652 (microRNA 652): part of, IDA PMID:23185045
- Mir669c (microRNA 669c): part of, IDA PMID:23185045
- Mir17 (microRNA 17): part of, IDA PMID:23185045; IDA PMID:24205035; IEA
- Mir362 (microRNA 362): part of, IDA PMID:23185045
- Mirlet7a-2 (microRNA let7a-2): part of, IDA PMID:23185045; IEA
- Ago4 (argonaute RISC catalytic subunit 4): part of, IDA PMID:19536157; IBA; IEA; ISO
- Mir345 (microRNA 345): part of, IDA PMID:23185045; IEA
- Ago2 (argonaute RISC catalytic subunit 2): part of, IDA PMID:16357216; IDA PMID:19536157; IDA PMID:20424607; IDA PMID:22503104; 4 more
- Mir7-1 (microRNA 7-1): part of, IDA PMID:23185045; IEA
- Mir467a-1 (microRNA 467a-1): part of, IDA PMID:23185045
- Mir466d (microRNA 466d): part of, IDA PMID:23185045
- Ago1 (argonaute RISC catalytic subunit 1): part of, IDA PMID:19536157; ISS; IBA; IEA; 1 more
- Mir338 (microRNA 338): part of, IDA PMID:23185045; IEA
- Mir28a (microRNA 28a): part of, IDA PMID:22503104
- Mir500 (microRNA 500): part of, IDA PMID:23185045; IEA
- Mir342 (microRNA 342): part of, IDA PMID:23185045; IEA
- Mir26a-1 (microRNA 26a-1): part of, IDA PMID:24205035; IEA
- Mir30a (microRNA 30a): part of, IDA PMID:23185045; IEA
- Mir455 (microRNA 455): part of, IDA PMID:23185045; IEA
- Mir181c (microRNA 181c): part of, IDA PMID:23185045; IEA
- Mir101a (microRNA 101a): part of, IDA PMID:23185045; IEA
- Mir466m (microRNA 466m): part of, IDA PMID:23185045
- Mir194-1 (microRNA 194-1): part of, IDA PMID:23185045; IEA
- Mir532 (microRNA 532): part of, IDA PMID:23185045
- Mir16-2 (microRNA 16-2): part of, IDA PMID:22503104; IDA PMID:24205035; IEA
- Mirlet7b (microRNA let7b): part of, IDA PMID:23185045; IEA
- Mir122 (microRNA 122): part of, IDA PMID:23185045; IEA
- Mir467e (microRNA 467e): part of, IDA PMID:23185045
- Mir106b (microRNA 106b): part of, IDA PMID:23185045; IDA PMID:24205035; IEA
- Xpo5 (exportin 5): part of, IEA; ISO
- Dhx9 (DExH-box helicase 9): part of, ISS; ISO
- Mir16-1 (microRNA 16-1): part of, IDA PMID:22503104; IDA PMID:23185045; IDA PMID:24205035; IEA
- Mir374b (microRNA 374b): part of, IDA PMID:23185045
- Mir361 (microRNA 361): part of, IDA PMID:23185045; IEA
- Mir5128 (microRNA 5128): part of, IDA PMID:23185045
- Mir331 (microRNA 331): part of, IDA PMID:23185045; IEA
- Mir5099 (microRNA 5099): part of, IDA PMID:23185045
- Mir1a-2 (microRNA 1a-2): part of, IDA PMID:23185045; IEA
- Mir20a (microRNA 20a): part of, IDA PMID:23185045; IDA PMID:24205035; IEA
- Mir486 (microRNA 486): part of, IDA PMID:23185045; IEA
- Mir194-2 (microRNA 194-2): part of, IDA PMID:23185045; IEA
- Mirlet7f-2 (microRNA let7f-2): part of, IDA PMID:23185045; IEA
- Mir26a-2 (microRNA 26a-2): part of, IDA PMID:24205035; IEA
- Mir222 (microRNA 222): part of, IDA PMID:23185045; IEA
- Mir298 (microRNA 298): part of, IDA PMID:23185045
- Mir150 (microRNA 150): part of, IDA PMID:23185045; IEA
- Mirlet7f-1 (microRNA let7f-1): part of, IDA PMID:23185045; IEA
- Mir374c (microRNA 374c): part of, IDA PMID:23185045
- Mirlet7i (microRNA let7i): part of, IDA PMID:23185045; IEA
- Mir145a (microRNA 145a): part of, IDA PMID:23185045; IEA
- Mir221 (microRNA 221): part of, IDA PMID:23185045; IEA
- Mir669o (microRNA 669o): part of, IDA PMID:23185045
- Ago3 (argonaute RISC catalytic subunit 3): part of, IDA PMID:19536157; IBA; IEA; ISO
- Mir326 (microRNA 326): part of, IDA PMID:23185045; IEA
- Mir195a (microRNA 195a): part of, IDA PMID:24205035; IEA
- Mir34c (microRNA 34c): part of, IDA PMID:23185045
- Mir30c-2 (microRNA 30c-2): part of, IDA PMID:23185045; IEA
- Mir328 (microRNA 328): part of, IDA PMID:23185045; IEA
- Mir15b (microRNA 15b): part of, IDA PMID:23185045
- Mir19b-1 (microRNA 19b-1): part of, IDA PMID:23185045; IEA
- Mir744 (microRNA 744): part of, IDA PMID:23185045; IEA
- Mir708 (microRNA 708): part of, IDA PMID:23185045
- Mir451a (microRNA 451a): part of, IDA PMID:20424607; IDA PMID:22503104; IDA PMID:24205035; IDA PMID:7949730
- Mir124a-1 (microRNA 124a-1): part of, IDA PMID:19515986; IEA
- Mir124a-3 (microRNA 124a-3): part of, IDA PMID:19536157; IEA
- Mir3473b (microRNA 3473b): part of, IDA PMID:23185045
- Mir27a (microRNA 27a): part of, IDA PMID:22503104; IEA
- Mir106a (microRNA 106a): part of, IDA PMID:24205035; IEA
- Mir3968 (microRNA 3968): part of, IDA PMID:23185045
- Mirlet7g (microRNA let7g): part of, IDA PMID:23185045; IEA
- Mir466h (microRNA 466h): part of, IDA PMID:23185045
- Tarbp2 (TARBP2, RISC loading complex RNA binding subunit): part of, IDA PMID:22503104; IBA; IEA; ISO
- Mir21a (microRNA 21a): part of, IDA PMID:22503104; IDA PMID:23185045; IEA
- Dicer1 (dicer 1, ribonuclease type III): part of, IDA PMID:22503104; IEA; ISO
- Tnrc6a (trinucleotide repeat containing 6a): part of, ISS; IEA; ISO
- Mir322 (microRNA 322): part of, IDA PMID:23185045; IEA
- Mir669f (microRNA 669f): part of, IDA PMID:23185045
- Mir320 (microRNA 320): part of, IDA PMID:23185045; IEA
- Mir20b (microRNA 20b): part of, IDA PMID:24205035; IEA
- Mir350 (microRNA 350): part of, IDA PMID:23185045; IEA
- Mirlet7c-2 (microRNA let7c-2): part of, IDA PMID:23185045; IEA
- Mir19b-2 (microRNA 19b-2): part of, IDA PMID:23185045; IEA
- Mir219a-2 (microRNA 219a-2): part of, IDA PMID:23185045; IEA
- Mir144 (microRNA 144): part of, IDA PMID:20424607; IDA PMID:23185045; IEA
- Mir5100 (microRNA 5100): part of, IDA PMID:23185045
- Mir1981 (microRNA 1981): part of, IDA PMID:23185045
- Mir30c-1 (microRNA 30c-1): part of, IDA PMID:23185045; IEA
- Mirlet7a-1 (microRNA let7a-1): part of, IDA PMID:23185045; IEA
- Mir139 (microRNA 139): part of, IDA PMID:23185045; IEA
- Mir26b (microRNA 26b): part of, IDA PMID:24205035; IEA
- Mir5106 (microRNA 5106): part of, IDA PMID:23185045
- Mirlet7c-1 (microRNA let7c-1): part of, IDA PMID:23185045; IEA
- Mir101b (microRNA 101b): part of, IDA PMID:23185045; IEA
- Mir29a (microRNA 29a): part of, IDA PMID:23185045; IEA
- Mir219a-1 (microRNA 219a-1): part of, IDA PMID:23185045; IEA
- Mir23a (microRNA 23a): part of, IDA PMID:24101522; IEA
- Mir466g (microRNA 466g): part of, IDA PMID:23185045
- Mir324 (microRNA 324): part of, IDA PMID:23185045; IEA
- Mir140 (microRNA 140): part of, IDA PMID:23185045; IEA
- Mir1a-1 (microRNA 1a-1): part of, IDA PMID:23185045; IEA

Genes annotated directly: part of, ISO; IEA (4):
Dcp2, Ddx6, Eif4e, Limd1

Genes annotated directly: part of, IEA (212):
2010103J01Rik, 6720427I07Rik, Gm13648, Gm2044, Gm20732, Gm26940, Gm27028, Gm28119, Lincmd1, Lncppara, Mir100, Mir103-1, Mir103-2, Mir105, Mir107, Mir10a, Mir10b, Mir1249, Mir1251, Mir125a, Mir125b-1, Mir125b-2, Mir126a, Mir126b, Mir127,
Mir128-1, Mir128-2, Mir129-1, Mir129-2, Mir1306, Mir130a, Mir132, Mir133a-1, Mir133a-2, Mir133b, Mir134, Mir135a-1, Mir135a-2, Mir135b, Mir136, Mir137, Mir138-1, Mir138-2, Mir141, Mir142, Mir142b, Mir143, Mir146, Mir146b, Mir147,
Mir148a, Mir148b, Mir149, Mir152, Mir153, Mir154, Mir155, Mir15a, Mir17hg, Mir18, Mir181a-1, Mir181a-1hg, Mir181a-2, Mir181b-1, Mir181b-2, Mir183, Mir184, Mir185, Mir186, Mir187, Mir18b, Mir190a, Mir190b, Mir191, Mir1912,
Mir192, Mir196a-1, Mir196a-2, Mir196b, Mir199a-1, Mir199a-2, Mir199b, Mir19a, Mir1b, Mir200a, Mir200b, Mir200c, Mir202, Mir203, Mir204, Mir205, Mir206, Mir210, Mir211, Mir212, Mir214, Mir215, Mir216a, Mir216b, Mir217,
Mir218-1, Mir218-2, Mir22, Mir223, Mir224, Mir22hg, Mir23b, Mir24-1, Mir24-2, Mir25, Mir27b, Mir296, Mir299a, Mir29b-1, Mir29b-2, Mir29c, Mir300, Mir302a, Mir302b, Mir302c, Mir302d, Mir30b, Mir30d, Mir30e, Mir3107,
Mir32, Mir323, Mir33, Mir330, Mir335, Mir337, Mir339, Mir346, Mir365-1, Mir365-2, Mir367, Mir369, Mir370, Mir375, Mir377, Mir381, Mir382, Mir383, Mir409, Mir410, Mir423, Mir425, Mir429, Mir431, Mir433,
Mir434, Mir448, Mir450-1, Mir450-2, Mir450b, Mir452, Mir471, Mir484, Mir487b, Mir488, Mir489, Mir490, Mir491, Mir494, Mir495, Mir496a, Mir497, Mir497b, Mir499, Mir501, Mir503, Mir504, Mir539, Mir540, Mir541,
Mir542, Mir544, Mir551b, Mir582, Mir592, Mir598, Mir615, Mir653, Mir665, Mir671, Mir673, Mir674, Mir675, Mir676, Mir7-2, Mir711, Mir761, Mir764, Mir770, Mir7b, Mir873a, Mir874, Mir876, Mir877, Mir879,
Mir9-1, Mir9-2, Mir9-3, Mir92-1, Mir92-2, Mir93, Mir96, Mir98, Mir99a, Mir99b, Mir9b-1, Mirlet7e
